# inositol-1,4,5,6-tetrakisphosphate 6-phosphatase activity

Organism: Homo sapiens
Source: Gene Ontology annotations
Aspect: molecular function
Evidence codes: IBA biological aspect of ancestor; IDA direct assay; IEA electronic annotation

Catalysis of the reaction: 1D-myo-inositol 1,4,5,6-tetrakisphosphate + H2O = 1D-myo-inositol 1,4,5-trisphosphate + phosphate.

Genes annotated directly (1):
- MINPP1 (multiple inositol-polyphosphate phosphatase 1): enables, IDA PMID:36589890; IBA; IEA

Identifier: GO:0030352
Parent terms: is a inositol tetrakisphosphate phosphatase activity
